# alpha-mannosidase activity

Organism: Sus scrofa
Source: Gene Ontology annotations
Aspect: molecular function
Evidence codes: IBA biological aspect of ancestor; IEA electronic annotation; ISS sequence or structural similarity

Catalysis of the hydrolysis of terminal, non-reducing alpha-D-mannose residues in alpha-D-mannosides.

Genes annotated directly (7):
- MAN2C1 (mannosidase alpha class 2C member 1): enables, IEA; IBA
- MAN2A1 (mannosidase alpha class 2A member 1): enables, IEA
- MAN2A2 (mannosidase alpha class 2A member 2): enables, IEA; IBA
- MANEAL (mannosidase endo-alpha like): enables, IBA; IEA
- MANEA (mannosidase endo-alpha): enables, IBA; IEA
- MAN2B2 (mannosidase alpha class 2B member 2): enables, IEA; IBA; ISS
- MAN2B1 (mannosidase alpha class 2B member 1): enables, IEA; IBA

Further genes annotated to more specific terms (8):
- EDEM2 (ER degradation enhancing alpha-mannosidase like protein 2)
- MAN1A2 (mannosidase alpha class 1A member 2)
- EDEM3 (ER degradation enhancing alpha-mannosidase like protein 3)
- MAN1B1 (mannosidase alpha class 1B member 1)
- EDEM1 (ER degradation enhancing alpha-mannosidase like protein 1)
- MAN1A1 (mannosidase alpha class 1A member 1)
- LOC110258087 (endoplasmic reticulum mannosyl-oligosaccharide 1,2-alpha-mannosidase)
- MAN1C1 (mannosidase alpha class 1C member 1)

Identifier: GO:0004559
Parent terms: is a mannosidase activity
Child terms with annotated genes: glycoprotein endo-alpha-1,2-mannosidase activity (1); mannan endo-1,6-alpha-mannosidase activity (1); mannosyl-oligosaccharide mannosidase activity (9)
